Other intestinal obstruction
Homo sapiens, Enrichr library PheWeb 2019

Set type: genes mapped to variants associated with a trait
Resource: http://pheweb.sph.umich.edu/

Genes (25):
ARHGAP42, CACNG3, EVI5L, EXOC5, GLRA2, GNB1, IRX6, KAZN, KCNK2, KLHL13, LRATD1, LRP1B, MCC, METTL17, MGMT, MYBPC1, PCYT1A, RP11-204N11.1, RP11-447L10.1, SHISA6, SLITRK2, SLITRK5, TENM3, TLE4, VPS13C
